Organism: Homo sapiens
Source: Harmonizome dataset GeneSigDB Published Gene Signatures
Set type: PubMedID
Association: gene-PubMedID associations by PubMedID of publication reporting gene signature
Measurement: association by data aggregation

Genes (19):
KIF20A, NCAPG, PTTG1, CDKN3, PRC1, HMGB2, TMSB15A, GAS1, CKS2, FOXM1, KIF4A, ZWINT, ASPM, CCNB1, PCLAF, DTL, ECT2, UBE2C, KIF14

Set: 16397228-Table2
Study: PMID:16397228
Link: http://genesigdb.org/genesigdb/signaturedetail.jsp?signatureId=16397228-Table2
